Transcription factor: PA2G4 (proliferation-associated 2G4)
Species: Homo sapiens
Database: ChEA3 tissue library, ovary
Content: genes co-expressed with the factor in samples of this tissue

Co-expressed genes (300):
CS PRMT5 PSME3 CDK2 CTPS1 HNRNPAB CDC20 RPA1 WDR5 PLK1 RCC1 SSRP1 CDCA8 EIF5A RRS1 C9orf40 HMGA1 AURKA NUDC ZWINT TUBG1 FOXM1 MRPS2 FABP5P7 NME1
PXN BUB1 DCUN1D5 SLC25A3 PTBP1 TK1 PRPS1 CCT7 CDC6 CCDC86 PKMYT1 RBM17 KIF2C TPD52L2 ENTR1 SNRPB EBNA1BP2 SAE1 PHF19 UTP4 TUBA1C GINS2 TCOF1 EIF3J RAN
SNRPC AAAS UNG MRPL37 PRC1 SNRPA HNRNPM RUVBL2 SF3B4 CHRAC1 CCNB1 NPM1 MRTO4 KPNA2 SIGMAR1 PHB1 SRP68 PLD6 TMEM177 DDX56 TEAD4 TSR1 UBE2T MPRIP CDC45
CDCA5 KHSRP POLR1E RPL23AP97 GTPBP4 PTTG1 LY6K EMC8 MRPS9 NUP93 FEN1 LRRC59 BTF3 ATP5F1B SKA2 KNSTRN DHFR GRWD1 HNRNPF FUBP3 UTP18 UBE2S UBE2G1 UBE2C GAPDH
TPX2 CATSPERZ H2AZ1 TYMS WRAP53 PSMC3IP RAD51 DDX1 AMOTL2 MRPL9 PSMB7 TEX261 NCAPG2 CSTF2 SYNCRIP CDC37 OVCA2 SMARCD1 RRM2 TNFRSF12A NETO2 TMEM70 YWHAE PRR11 EXOSC9
SLC52A2 PNP HNRNPA1 MRPL16 RP11-84C10.1 TUBB4B SUPT16H RP11-641D5.1 YBX1 SMG8 COPS3 TIMM22 MCM10 POLDIP2 MKRN2 SHCBP1 FXR2 TPM3 MRPL38 CENPH C1QBP PSRC1 ABCF2 PPIAP3 NLE1
TRIP13 PSMA2P3 STIP1 USP10 RP11-408P14.1 MPDU1 XRCC6 RPRML TOMM40 PPIA CCNA2 DHX33 CDCA7 WDR77 FARSB CCT2 RP11-73M18.2 RACGAP1 MRPL12 GNGT2 METAP2 PPM1G PPIAP29 UCK2 SUPT4H1
NT5C RPL4 CDKN3 TMEM185B YKT6 EMC6 GTSE1 SFXN1 BCL2L2-PABPN1 PRDM13 PFN1 PPP2CA CORO1C IMPDH2 EEF1A1 RFC5 CTDNEP1 GEMIN4 PPRC1 PSMC3 LIMA1 BCL2L12 ANKRD63 SHMT2 NIP7
RFC4 TMEM109 NKX2-1 CDT1 AKT1S1 SNF8 RPL27 NOLC1 WDR46 CDK4 POLR2C ZHX1-C8orf76 RPS2 CCT5 KIF18B NME2 MLF2 DNAJC8 KIF20A RPL26L1 PAQR4 UBE2J1 RNPS1 GMNN SRSF9
PELP1 PIGW TLCD3A SRM PFDN6 CENPO RP4-641G12.4 TRAP1 TIPIN NUDT5 HSPA9P1 RHOBTB3 RP11-345J13.1 AP2M1 BCCIP TUFM CTD-2073O6.1 CDC25C DENR NOL11 HNRNPA1P8 SNAPC2 SACK1G LAYN NFKBIL1
CHTF8 RAD18 FHL2 PRPF4 NAP1L1P3 FAM131C RPL36AP15 ATP1B3 MRPS27 YDJC POLD2 AC091654.7 UBE2SP2 MCTS2 PDSS1 MED22 DCLRE1B KPTN CDC7 MRM3 COTL1 PLP2 MCM4 SLC7A6 CDC25A
RPL6 NCS1 NSA2 SENP3 EZH2 TAF9 BIRC5 BAG2 SRSF1 MIS18A DOLPP1 AC007969.5 TOE1 CTC-455F18.3 UHRF1 ELOVL2 TROAP SNU13 GKN1 SGTA FABP5 DDX19B EXOSC4 VDAC2 RPL8
